CCDC25 (Homo sapiens): relations recorded in MSigDB transcription factor motif sets

CCDC25 has its expression controlled by ELK1; GABPA; GABPB2; STAT5A; STAT5B; YY1.